GO term: K63-linked polyubiquitin modification-dependent protein binding
Species: Rattus norvegicus
Database: Gene Ontology annotations
Description: Binding to a protein upon poly-ubiquitination formed by linkages between lysine residues at position 63 in the target protein.
Identifier: GO:0070530
Parent terms: is a polyubiquitin modification-dependent protein binding
Aspect: molecular function
Evidence codes: IBA biological aspect of ancestor; IDA direct assay; IEA electronic annotation; ISO sequence orthology; ISS sequence or structural similarity

Genes annotated directly (17):
- Faap20 (FA core complex associated protein 20): enables, ISS; IBA; ISO
- Tnip2 (TNFAIP3 interacting protein 2): enables, IEA
- Ikbkg (inhibitor of nuclear factor kappa B kinase regulatory subunit gamma): enables, IEA; ISS; IBA; ISO
- Optn (optineurin): enables, IEA; IBA; ISO
- Zranb1 (zinc finger RANBP2-type containing 1): enables, IBA; IEA; ISO
- Wdr81 (WD repeat domain 81): enables, ISS; ISO
- Nploc4 (NPL4 homolog, ubiquitin recognition factor): contributes to, IDA PMID:12847084
- Sprtn (SprT-like N-terminal domain): enables, ISS; IEA; ISO
- Uimc1 (ubiquitin interaction motif containing 1): enables, IEA; ISS; ISO
- Tab2 (TGF-beta activated kinase 1/MAP3K7 binding protein 2): enables, ISS; IBA; IEA; ISO
- Sqstm1 (sequestosome 1): enables, ISS; IBA; IEA; ISO
- Ascc2 (activating signal cointegrator 1 complex subunit 2): enables, IEA; ISO
- Rnf168 (ring finger protein 168): enables, ISS; ISO
- Prpf8 (pre-mRNA processing factor 8): enables, IEA; ISO
- Zbtb1 (zinc finger and BTB domain containing 1): enables, IEA; ISO
- Rnf31 (ring finger protein 31): enables, IBA
- Atrip (ATR interacting protein): enables, IEA

Genes annotated directly: enables, ISO (6):
- Zranb3 (zinc finger RANBP2-type containing 3)
- Mindy2 (MINDY lysine 48 deubiquitinase 2)
- Tab3 (TGF-beta activated kinase 1 (MAP3K7) binding protein 3)
- Parp10 (poly (ADP-ribose) polymerase family, member 10)
- Otud7b (OTU deubiquitinase 7B)
- Rnf169 (ring finger protein 169)

Shown not to apply (1):
- Ikbke (inhibitor of nuclear factor kappa B kinase subunit epsilon): enables, ISO
